Establishment of Protein Localization to Membrane (GO:0090150)
Homo sapiens, Enrichr library GO Biological Process 2026

Set type: genes annotated to a Gene Ontology biological process
Resource: http://www.geneontology.org/

Genes (76):
ZDHHC11B, ZDHHC9, CHML, PRKCI, RTP5, ICMT, NCF1, ZDHHC4, RAB3IP, GOLGA7, NACA, RAB3GAP1, RTP1, PIKFYVE, MYO1C, SYNE3, PEX5, RAB3GAP2, YIF1B, RAB8B, RAB11A, RTP2, VPS37D, AQP11, ZDHHC1,
ZDHHC3, RDX, GOLGA7B, ZDHHC21, PEX19, ANKRD13C, PEX3, NPC1, RAB10, ZDHHC14, GORASP2, FRMPD1, ZDHHC20, RTP3, NACAD, ATG3, PEX16, RAB11B, SDCBP, EGFR, ZDHHC18, ZDHHC24, REEP1, BID, ZDHHC15,
RTP4, RABGEF1, TAOK2, ZDHHC7, ZDHHC2, NECTIN3, ARL6, MICALL1, CHM, SEC63, BRAF, VPS37C, VPS37B, ZDHHC11, VPS37A, NACA2, ZDHHC23, RFTN1, AFDN, ZDHHC12, ZDHHC19, PARD3, GRIN3B, ZDHHC6, ZDHHC22,
GORASP1
